Organism: Drosophila melanogaster
Source: Alliance of Genome Resources disease annotations
Evidence codes: IEA electronic annotation

Associated genes (2):
- LysRS (Lysyl-tRNA synthetase): implicated via orthology, IEA based on KRS1 (Sce)
- nau (nautilus): implicated via orthology, IEA based on MYF5 (Hsa)

Further genes annotated to more specific terms (32):
- Ant2 (Adenine nucleotide translocase 2)
- betaTub56D (beta-Tubulin at 56D)
- betaTub60D (beta-Tubulin at 60D)
- betaTub85D (beta-Tubulin at 85D)
- betaTub97EF (beta-Tubulin at 97EF)
- CG13001 (uncharacterized protein)
- cocoon (cocoon)
- Dna2 (DNA replication helicase/nuclease 2)
- dnk (deoxyribonucleoside kinase)
- Klp31E (Kinesin-like protein at 31E)
- lic (licorne)
- Mhc (Myosin heavy chain)
- mtDNA-helicase (mitochondrial DNA helicase)
- Ogg1 (8-oxoguanine DNA glycosylase)
- PHDP (Putative homeodomain protein)
- Piezo (piezo)
- PolG1 (DNA polymerase gamma subunit 1)
- PolG2 (DNA polymerase gamma subunit 2)
- Pzl (Piezo-like)
- rnh1 (ribonuclease H1)
- RnrL (Ribonucleoside diphosphate reductase large subunit)
- RnrS (Ribonucleoside diphosphate reductase small subunit)
- RyR (Ryanodine receptor)
- salm (spalt major)
- salr (spalt-related)
- sesB (stress-sensitive B)
- Sod1 (Superoxide dismutase 1)
- Sod3 (Superoxide dismutase 3)
- tau (tau)
- TBPH (TAR DNA-binding protein-43 homolog)
- TFAM (mitochondrial transcription factor A)
- Top3alpha (Topoisomerase 3alpha)

Disease: ophthalmoplegia
Paralysis of one or more of the ocular muscles due to disorders of the eye muscles, neuromuscular junction, supporting soft tissue, tendons, or innervation to the muscles.
Identifier: DOID:539
Synonyms: External Ophthalmoplegia; external ophthalmoplegias; extraocular muscle paralysis; eye movement paralysis; Internal Ophthalmoplegia; Internal Ophthalmoplegias
Parent terms: is a ocular motility disease; is a Paralysis
Child terms with annotated genes: Wieacker-Wolff syndrome (1); congenital fibrosis of the extraocular muscles (6); congenital myopathy 6 (1); congenital myopathy 1B (1); sensory ataxic neuropathy, dysarthria, and ophthalmoparesis (1); IVIC syndrome (2); distal arthrogryposis type 5 (2); chronic progressive external ophthalmoplegia (12); progressive supranuclear palsy (7)
